Organism: Homo sapiens
Source: Gene Ontology annotations
Aspect: molecular function
Evidence codes: IBA biological aspect of ancestor; IDA direct assay; IEA electronic annotation; ISS sequence or structural similarity

Genes annotated directly (3):
- MYO19 (myosin XIX): enables, IEA
- MYO3A (myosin IIIA): enables, IDA PMID:12672820
- MYO10 (myosin X): enables, ISS; IBA

GO term: plus-end directed microfilament motor activity
A motor activity that generates movement along a microfilament towards the plus end, driven by ATP hydrolysis. The minus end of an actin filament is the end that does not preferentially add actin monomers.
Identifier: GO:0060002
Synonyms: barbed-end directed actin-filament motor activity; plus-end directed actin-filament motor activity
Parent terms: is a microfilament motor activity
